WP_MECHANOREGULATION_AND_PATHOLOGY_OF_YAP_TAZ_VIA_HIPPO_AND_NON_HIPPO_MECHANISMS
Homo sapiens, MSigDB 2026.2.Hs, WikiPathways

Mechanoregulation and pathology of YAP TAZ via Hippo and non Hippo mechanisms

Exact source: WP4534

Members (47):
ACTA1 ACTA2 ACTB ACTC1 ACTG1 ACTG2 BUB1B-PAK6 CDH1 CTNNA1 CTNNB1 ITGB1 ITGB2 ITGB3 ITGB4 ITGB5 ITGB6 ITGB7 ITGB8 LATS1 LIMD1 MAP4K1 MAP4K2 MAP4K3 MAP4K4 MAP4K5
MAPK10 MAPK8 MAPK9 MST1 NF2 PAK1 PAK2 PAK3 PAK4 PAK5 PAK6 SAV1 SGMS1 SRC STK3 TEAD1 TEAD2 TEAD3 TEAD4 WWTR1 YAP1 YWHAQ
